GO term: proteasome complex
Species: Mus musculus
Database: Gene Ontology annotations
Description: A large multisubunit complex which catalyzes protein degradation, found in eukaryotes, archaea and some bacteria. In eukaryotes, this complex consists of the barrel shaped proteasome core complex and one or two associated proteins or complexes that act in regulating entry into or exit from the core.
Identifier: GO:0000502
Synonyms: proteasome
Parent terms: is a intracellular protein-containing complex; is a endopeptidase complex
Child terms with annotated genes: proteasome core complex (19); proteasome accessory complex (26); nuclear proteasome complex (2); cytosolic proteasome complex (7); spermatoproteasome complex (5)
Aspect: cellular component
Evidence codes: IBA biological aspect of ancestor; IDA direct assay; IEA electronic annotation; IGI genetic interaction; ISO sequence orthology; ISS sequence or structural similarity

Genes annotated directly (15):
- Elp2 (elongator acetyltransferase complex subunit 2): part of, ISS
- Hspb1 (heat shock protein family B (small) member 1): part of, ISS; ISO
- Prickle1 (prickle planar cell polarity protein 1): part of, IDA PMID:25190059
- Psma1 (proteasome subunit alpha 1): part of, IDA (part of fibroblast) PMID:16973439; IEA; ISO
- Psma8 (proteasome subunit alpha 8): part of, IEA
- Psmc5 (protease (prosome, macropain) 26S subunit, ATPase 5): part of, ISS; IEA; ISO
- Psmd1 (proteasome (prosome, macropain) 26S subunit, non-ATPase, 1): part of, IDA PMID:16973439; IEA; ISO
- Psmd14 (proteasome (prosome, macropain) 26S subunit, non-ATPase, 14): part of, IDA (part of fibroblast) PMID:16973439; IEA; ISO; ISS PMID:9727008
- Psmd2 (proteasome (prosome, macropain) 26S subunit, non-ATPase, 2): part of, IDA (part of fibroblast) PMID:16973439; IEA; ISO
- Sem1 (SEM1, 26S proteasome complex subunit): part of, ISS; IBA; ISO
- Slc10a2 (solute carrier family 10, member 2): part of, ISO; IEA
- Ubr1 (ubiquitin protein ligase E3 component n-recognin 1): part of, IGI with SGD:S000003416 PMID:11689692
- Usp25 (ubiquitin specific peptidase 25): part of, ISS PMID:10644437
- Zfand2a (zinc finger, AN1-type domain 2A): part of, IDA (part of fibroblast) PMID:16973439
- Zfand2b (zinc finger, AN1 type domain 2B): colocalizes with, IDA PMID:18467495; IEA; ISO

Genes annotated directly: part of, IEA; ISO (31):
- Psmc6 (proteasome (prosome, macropain) 26S subunit, ATPase, 6)
- Psma6 (proteasome subunit alpha 6)
- Psmb8 (proteasome (prosome, macropain) subunit, beta type 8 (large multifunctional peptidase 7))
- Psme1 (proteasome (prosome, macropain) activator subunit 1 (PA28 alpha))
- Psmd11 (proteasome (prosome, macropain) 26S subunit, non-ATPase, 11)
- Psmb6 (proteasome (prosome, macropain) subunit, beta type 6)
- Psme3 (proteaseome (prosome, macropain) activator subunit 3 (PA28 gamma, Ki))
- Psmd7 (proteasome (prosome, macropain) 26S subunit, non-ATPase, 7)
- Psma2 (proteasome subunit alpha 2)
- Psma4 (proteasome subunit alpha 4)
- Psma5 (proteasome subunit alpha 5)
- Psmd3 (proteasome (prosome, macropain) 26S subunit, non-ATPase, 3)
- Psmb2 (proteasome (prosome, macropain) subunit, beta type 2)
- Psmd6 (proteasome (prosome, macropain) 26S subunit, non-ATPase, 6)
- Psmb10 (proteasome (prosome, macropain) subunit, beta type 10)
- Psmd4 (proteasome (prosome, macropain) 26S subunit, non-ATPase, 4)
- Psmb5 (proteasome (prosome, macropain) subunit, beta type 5)
- Psmd12 (proteasome (prosome, macropain) 26S subunit, non-ATPase, 12)
- Psmc1 (protease (prosome, macropain) 26S subunit, ATPase 1)
- Psmb7 (proteasome (prosome, macropain) subunit, beta type 7)
- Vcp (valosin containing protein)
- Psmd8 (proteasome (prosome, macropain) 26S subunit, non-ATPase, 8)
- Psmb3 (proteasome (prosome, macropain) subunit, beta type 3)
- Psmc4 (proteasome (prosome, macropain) 26S subunit, ATPase, 4)
- Psma3 (proteasome subunit alpha 3)
- Psmb1 (proteasome (prosome, macropain) subunit, beta type 1)
- Psmd13 (proteasome (prosome, macropain) 26S subunit, non-ATPase, 13)
- Psmd10 (proteasome (prosome, macropain) 26S subunit, non-ATPase, 10)
- Psmb4 (proteasome (prosome, macropain) subunit, beta type 4)
- Psma7 (proteasome subunit alpha 7)
- Psmc3 (proteasome (prosome, macropain) 26S subunit, ATPase 3)

Genes annotated directly: part of, ISO (6):
- Dnajb2 (DnaJ heat shock protein family (Hsp40) member B2)
- Psmc2 (proteasome (prosome, macropain) 26S subunit, ATPase 2)
- Psmb9 (proteasome (prosome, macropain) subunit, beta type 9 (large multifunctional peptidase 2))
- Psme2 (proteasome (prosome, macropain) activator subunit 2 (PA28 beta))
- Adrm1b (adhesion regulating molecule 1B)
- Adrm1 (adhesion regulating molecule 1 26S proteasome ubiquitin receptor)

Further genes annotated to more specific terms (7):
- Ide (insulin degrading enzyme)
- Psmb11 (proteasome (prosome, macropain) subunit, beta type, 11)
- Psmd5 (proteasome (prosome, macropain) 26S subunit, non-ATPase, 5)
- Psmd9 (proteasome (prosome, macropain) 26S subunit, non-ATPase, 9)
- Psme4 (proteasome (prosome, macropain) activator subunit 4)
- Ubqln4 (ubiquilin 4)
- Uchl5 (ubiquitin carboxyl-terminal esterase L5)
